Kinase: FLT3 (fms related receptor tyrosine kinase 3)
Species: Homo sapiens
Database: KEA3, PIPs library
Content: binding partners predicted by PIPs

Interacting proteins (28):
- ABL1 (ABL proto-oncogene 1, non-receptor tyrosine kinase)
- AXL (AXL receptor tyrosine kinase)
- BLNK (B cell linker)
- BTK (Bruton tyrosine kinase)
- CBL (Cbl proto-oncogene)
- CBLB (Cbl proto-oncogene B)
- CCND1 (cyclin D1)
- CTTN (cortactin)
- EPHB1 (EPH receptor B1)
- FGFR1 (fibroblast growth factor receptor 1)
- GRB2 (growth factor receptor bound protein 2)
- JAK2 (Janus kinase 2)
- KDR (kinase insert domain receptor)
- KIT (KIT proto-oncogene, receptor tyrosine kinase)
- PARD6A (par-6 family cell polarity regulator alpha)
- PDGFRB (platelet derived growth factor receptor beta)
- SCML2 (Scm polycomb group protein like 2)
- SHC3 (SHC adaptor protein 3)
- SOS1 (SOS Ras/Rac guanine nucleotide exchange factor 1)
- SOS2 (SOS Ras/Rho guanine nucleotide exchange factor 2)
- STAT5A (signal transducer and activator of transcription 5A)
- SYK (spleen associated tyrosine kinase)
- TYK2 (tyrosine kinase 2)
- WAS (WASP actin nucleation promoting factor)
- WASL (WASP like actin nucleation promoting factor)
- WIPF1 (WAS/WASL interacting protein family member 1)
- YWHAB (tyrosine 3-monooxygenase/tryptophan 5-monooxygenase activation protein beta)
- ZAP70 (zeta chain of T cell receptor associated protein kinase 70)
